GO term: trehalose catabolic process
Species: Candidozyma auris
Database: Gene Ontology annotations
Description: The chemical reactions and pathways resulting in the breakdown of trehalose, a disaccharide that consists of two molecules of glucose and is isomeric with sucrose.
Identifier: GO:0005993
Synonyms: mycose catabolic process; mycose catabolism; mykose catabolic process; mykose catabolism; trehalose breakdown; trehalose catabolism
Parent terms: is a trehalose metabolic process; is a disaccharide catabolic process
Aspect: biological process
Evidence codes: IEA electronic annotation

Genes annotated directly (1):
- CJI97_000696: acts upstream of or within, IEA
